# Hyperinsulinemic Hypoglycemia

Organism: Homo sapiens
Source: Harmonizome dataset DisGeNET Gene-Disease Associations
Set type: disease
Association: gene-disease associations curated from genetic association studies
Measurement: genetic association by data aggregation from genome-wide association and other genetic association studies

A carbohydrate metabolic disorder that involves low blood glucose resulting from an excess of insulin. (Human Disease Ontology, DOID_13317)

Genes (52):
- ABCC8 (ATP binding cassette subfamily C member 8)
- APPL1 (adaptor protein, phosphotyrosine interacting with PH domain and leucine zipper 1)
- BLK (BLK proto-oncogene, Src family tyrosine kinase)
- CACNA1D (calcium voltage-gated channel subunit alpha1 D)
- CDKN1A (cyclin dependent kinase inhibitor 1A)
- CDKN1B (cyclin dependent kinase inhibitor 1B)
- CDKN1C (cyclin dependent kinase inhibitor 1C)
- CDKN2B (cyclin dependent kinase inhibitor 2B)
- CDKN2C (cyclin dependent kinase inhibitor 2C)
- CEL (carboxyl ester lipase)
- CMA1 (chymase 1)
- CREBBP (CREB binding lysine acetyltransferase)
- CRYL1 (crystallin lambda 1)
- DPP4 (dipeptidyl peptidase 4)
- EMP1 (epithelial membrane protein 1)
- FGF21 (fibroblast growth factor 21)
- FOXA2 (forkhead box A2)
- GCG (glucagon)
- GCK (glucokinase)
- GLP1R (glucagon like peptide 1 receptor)
- GLUD1 (glutamate dehydrogenase 1)
- GPR83 (G protein-coupled receptor 83)
- H6PD (hexose-6-phosphate dehydrogenase/glucose 1-dehydrogenase)
- HADH (hydroxyacyl-CoA dehydrogenase)
- HNF1A (HNF1 homeobox A)
- HNF4A (hepatocyte nuclear factor 4 alpha)
- HRAS (HRas proto-oncogene, GTPase)
- INS (insulin)
- INSR (insulin receptor)
- KCNJ11 (potassium inwardly rectifying channel subfamily J member 11)
- KLF11 (KLF transcription factor 11)
- KMT2D (lysine methyltransferase 2D)
- LEP (leptin)
- MAFA (MAF bZIP transcription factor A)
- MCAT (malonyl-CoA-acyl carrier protein transacylase)
- MCTS1 (MCTS1 re-initiation and release factor)
- MEN1 (menin 1)
- MPI (mannose phosphate isomerase)
- MTG1 (mitochondrial ribosome associated GTPase 1)
- MTOR (mechanistic target of rapamycin kinase)
- NEUROD1 (neuronal differentiation 1)
- NSD1 (nuclear receptor binding SET domain protein 1)
- PAX4 (paired box 4)
- PCNA (proliferating cell nuclear antigen)
- PDX1 (pancreatic and duodenal homeobox 1)
- PGM1 (phosphoglucomutase 1)
- PMM2 (phosphomannomutase 2)
- RIT2 (Ras like without CAAX 2)
- SLC16A1 (solute carrier family 16 member 1)
- SST (somatostatin)
- UCP2 (uncoupling protein 2)
- UGDH (UDP-glucose 6-dehydrogenase)

Link: https://www.disgenet.org/browser/0/1/0/C1847555
